PMC3203153-pone.0026502.s007.xls-Sheet1-Table S2 Up-regulated Genes In NSCLC Cancer Tissue Compared With The Adjacent Normal Tissue
Homo sapiens, Enrichr library Rummagene signatures

Study: PMC3203153
Set type: gene sets mined from supplementary tables of open-access papers
Resource: https://rummagene.com/

Labelled up (363):
EMC9, NOMO2, WDTC1, SUZ12, H3C15, SLC12A8, TAS2R20, BPIFB6, UBE2V2, OIP5, GREM1, CCDC54, MARCKSL1, DBNDD1, SPOCK1, ANKLE1, ACSS1, CPSF1, TSPAN5, VKORC1L1, THNSL1, LAPTM4B, CNTNAP3C, HOXB7, UBE2O,
PSCA, TTK, KLF7, R3HDM1, COL24A1, CCNA2, CST9L, MMP11, DUS2, INHBE, KIF1A, RAD51C, NFASC, FOXM1, MLST8, HCN3, CFHR2, RRM1, TENM4, ADM2, OPRK1, PACC1, P3H4, COCH, FNDC4,
NAA10, WDR33, POLR1A, LIN9, TAS2R43, OR56A3, SCAF8, NLGN2, SRM, ATP5MJ, CCHCR1, EXOSC5, NIPAL1, TRNT1, ERI2, HM13, PRSS55, OSTC, CEP72, DNAJC3, CHST10, ZNF318, DDX52, KLK14, TEPSIN,
GCG, GAD1, TAS2R31, KCNU1, FBLIM1, GEN1, RPL34, LRRCC1, EIF4G3, MORC2, RND2, AMMECR1, RFNG, PATE3, H3C14, KLHL26, KCTD13, TOP2A, HDAC1, RAD51AP1, HMMR, TMEM54, CARD14, SLC39A9, TOP1MT,
HROB, KDM1A, XRCC3, MX2, ABCC5, PPP2R5D, PCSK1N, CCNB1, IPO9, CCDC47, PLEK2, GGCT, MOSMO, TAS2R45, XKRX, CNTNAP3, SLC5A6, NFS1, HOXB13, CCDC124, WDR75, TCFL5, NECTIN1, F8A2, MRPS14,
NR2F6, MUC5B, GPR31, COIL, ITPKA, WDR72, COL5A2, ZNF696, ORC1, COA7, TOP3B, PYGO2, ZSWIM1, UBE2T, CPT1A, PRR32, AHCTF1, NOTUM, SCYL2, DKC1, F8A1, PRC1, LMBR1, PARP1, CANT1,
LRRC8D, MMP1, DHTKD1, SRPK1, POLR2F, PXYLP1, CDCA7, BAIAP2L2, SOS2, ISG15, FAM3A, ZNF324B, UQCC4, WRNIP1, GRIP2, DHFR2, GPT2, SULF1, SUV39H2, GRTP1, IGSF3, ADGRG1, NIPAL2, GALNT1, GNAT3,
RCOR2, MPHOSPH9, HELLS, ARL6IP1, MSTO1, CCDC28B, XYLT2, ZNF260, MRPL2, MCUR1, ZNF212, TIMM9, TIGD5, PREB, STK39, PAFAH1B3, FDXACB1, FOXRED2, CENPN, TMEM128, CYP2C18, PHLPP1, CPTP, ZNF324, ATAD2,
KIF14, SALL4, BNIP3, COL1A2, INTS2, SPINDOC, PAWR, MTMR4, TWIST1, ELOA, DHFR, NVL, PDIA6, TEN1, ENY2, CDCA5, CLCN2, SLC39A4, YIPF4, INPP5J, PTH2R, TICRR, NOMO3, NOP9, FAM135B,
NOC2L, GJB3, ZMYND19, TTLL12, ULK3, TAS2R50, ESPL1, CILK1, TAS2R36, ABHD15, ZMIZ2, CDK4, SNX6, EARS2, TROAP, RDM1, CCT8, TAS2R30, RECQL5, RECQL4, SLC30A3, MSH6, TAS2R33, MYL6B, CNTNAP3B,
H3C13, MRM1, EIF6, TMTC4, RBM28, GJB2, HNRNPA2B1, PNMA3, KLHL17, ASF1B, MELK, NTAQ1, YDJC, VARS2, CST9LP1, PIGS, PMS2, SPRR1B, FGF23, ZC3H8, DYNLL2, OR1F2P, TMEM106C, LMBR1L, TPBG,
DSG3, UQCC3, TAS2R46, DHRS11, DEAF1, TMX1, PRSS16, KIF11, KLHL29, ALG6, F8A3, RHNO1, CNIH2, FARSA, FBXL20, SIRAL2, DPH2, EZH2, RFC4, SLC29A1, EIF3H, CST9, SAC3D1, NLRC3, LRP4,
TGS1, L2HGDH, ETV4, IZUMO1, HP1BP3, CFHR1, LOX, ATRIP, DUS4L, MAD2L1, PGM3, RPP40, KDM1B, MTFR1, GORAB, MMP12, EPCAM, LRFN3, NFRKB, HDDC3, GPR19, NEMF, TSEN34, RHOBTB3, RCC2,
FOXD1, NACC1, ATP11A, RIOX2, H2AZ1, PRR19, ZNF436, CTHRC1, CERCAM, ADCK5, PPAT, OR1F1, CABYR, CNPY2, DSN1, DEFB116, DEFB105B, E2F5, KAT2A, KHDC4, SLC6A6, ASPM, SFT2D2, STARD5, MYT1,
DEFB105A, MX1, ZFTRAF1, LARGE2, PPFIA4, TMEM132A, GUF1, EXOC6B, ABHD1, NOPCHAP1, CENPW, TAS2R19, NOMO1
